# aseptic

Organism: Homo sapiens
Source: Harmonizome dataset GeneRIF Biological Term Annotations
Set type: biological term
Association: gene-biological term associations from literature-supported statements describing functions of genes
Measurement: association by literature curation

Genes (22):
CFI, GNAS, IL17C, TNFSF11, MMP9, CD14, CXCL8, TIMP1, GSTM1, TNFRSF11B, NOD2, IL6R, ERCC1, CXCL13, F7, TGFB1, MTHFR, CCL2, IL6, PSTPIP1, LBP, IRAK3
